Organism: Mus musculus
Source: SMPDB, Enrichment Map gene sets
Note: members projected from human orthologs

Genes (8):
Mat2b, Mat2a, Pemt, Ahcy, Aldh7a1, Chdh, Bhmt, Mtr

Pathway: Betaine Metabolism
Identifier: SMP0000123
